TG(22:4(7Z,10Z,13Z,16Z)/22:4(7Z,10Z,13Z,16Z)/18:3(9Z,12Z,15Z))
Homo sapiens, Harmonizome dataset HMDB Metabolites of Enzymes

Link: http://www.hmdb.ca/metabolites/HMDB54831
Set type: metabolite
Association: protein-metabolite associations by manual literature curation
Measurement: association by literature curation

Genes (34):
- MTTP (microsomal triglyceride transfer protein)
- LPL (lipoprotein lipase)
- APOC3 (apolipoprotein C3)
- LIPC (lipase C, hepatic type)
- P4HB (prolyl 4-hydroxylase subunit beta)
- CETP (cholesteryl ester transfer protein)
- DGAT2 (diacylglycerol O-acyltransferase 2)
- APOA1 (apolipoprotein A1)
- LIPE (lipase E, hormone sensitive type)
- CPT1A (carnitine palmitoyltransferase 1A)
- MOGAT2 (monoacylglycerol O-acyltransferase 2)
- APOB (apolipoprotein B)
- CES1 (carboxylesterase 1)
- SLC27A1 (solute carrier family 27 member 1)
- CPT2 (carnitine palmitoyltransferase 2)
- LIPF (lipase F, gastric type)
- APOA5 (apolipoprotein A5)
- MOGAT3 (monoacylglycerol O-acyltransferase 3)
- LIPA (lipase A, lysosomal acid type)
- CPT1B (carnitine palmitoyltransferase 1B)
- PLB1 (phospholipase B1)
- PNPLA3 (patatin like domain 3, 1-acylglycerol-3-phosphate O-acyltransferase)
- PNLIP (pancreatic lipase)
- CEL (carboxyl ester lipase)
- DGAT1 (diacylglycerol O-acyltransferase 1)
- LIPG (lipase G, endothelial type)
- MGLL (monoglyceride lipase)
- PNLIPRP1 (pancreatic lipase related protein 1)
- APOE (apolipoprotein E)
- PNLIPRP2 (pancreatic lipase related protein 2 (gene/pseudogene))
- APOA4 (apolipoprotein A4)
- MOGAT1 (monoacylglycerol O-acyltransferase 1)
- PNPLA4 (patatin like domain 4, phospholipase and triacylglycerol lipase)
- CD36 (CD36 molecule (CD36 blood group))
